Organism: Sus scrofa
Source: Gene Ontology annotations
Aspect: biological process
Evidence codes: IEA electronic annotation

Genes annotated directly (1):
- HCN4 (hyperpolarization activated cyclic nucleotide gated potassium channel 4): involved in, IEA

GO term: membrane depolarization during SA node cell action potential
The process in which SA node cardiac muscle cell membrane potential changes in the depolarizing direction from the negative resting potential towards the positive membrane potential that will be the peak of the action potential.
Identifier: GO:0086046
Synonyms: membrane depolarization involved in regulation of SA node cardiac muscle cell action potential; membrane depolarization involved in regulation of SAN cardiac muscle cell action potential; membrane depolarization involved in regulation of sinoatrial node cardiac muscle cell action potential
Parent terms: is a membrane depolarization during cardiac muscle cell action potential; part of SA node cell action potential
